# GO0055010 ventricular cardiac muscle tissue morphogenesis

Organism: Homo sapiens
Source: miEAA, miRWalk GO mature

microRNAs (43):
- hsa-let-7b-5p
- hsa-let-7d-5p
- hsa-miR-1-3p
- hsa-miR-100-5p
- hsa-miR-101-3p
- hsa-miR-103a-3p
- hsa-miR-106b-5p
- hsa-miR-1236-3p
- hsa-miR-124-3p
- hsa-miR-125b-5p
- hsa-miR-128-3p
- hsa-miR-133a-3p
- hsa-miR-148b-3p
- hsa-miR-15b-5p
- hsa-miR-16-5p
- hsa-miR-181a-5p
- hsa-miR-186-5p
- hsa-miR-193b-3p
- hsa-miR-196a-5p
- hsa-miR-19b-1-5p
- hsa-miR-204-5p
- hsa-miR-21-5p
- hsa-miR-216a-5p
- hsa-miR-217-5p
- hsa-miR-218-5p
- hsa-miR-222-3p
- hsa-miR-25-3p
- hsa-miR-26b-5p
- hsa-miR-320a-3p
- hsa-miR-324-5p
- hsa-miR-335-5p
- hsa-miR-34a-5p
- hsa-miR-375-3p
- hsa-miR-378a-3p
- hsa-miR-423-3p
- hsa-miR-505-5p
- hsa-miR-744-5p
- hsa-miR-877-3p
- hsa-miR-877-5p
- hsa-miR-92a-3p
- hsa-miR-940
- hsa-miR-98-5p
- hsa-miR-99a-5p
